GO term: positive regulation of mitochondrial membrane permeability involved in apoptotic process
Species: Homo sapiens
Database: Gene Ontology annotations
Description: Any positive regulation of mitochondrial membrane permeability that is involved in apoptotic process.
Identifier: GO:1902110
Synonyms: positive regulation of mitochondrial membrane permeability involved in apoptotic cell death; positive regulation of mitochondrial membrane permeability involved in apoptotic programmed cell death; positive regulation of mitochondrial membrane permeability involved in programmed cell death by apoptosis; positive regulation of transport across mitochondrial membrane involved in apoptotic cell death; positive regulation of transport across mitochondrial membrane involved in apoptotic process; positive regulation of transport across mitochondrial membrane involved in apoptotic programmed cell death
Parent terms: is a regulation of mitochondrial membrane permeability involved in apoptotic process; is a mitochondrial outer membrane permeabilization involved in programmed cell death
Child terms with annotated genes: mitochondrial outer membrane permeabilization (6)
Aspect: biological process
Evidence codes: IBA biological aspect of ancestor; IDA direct assay; IMP mutant phenotype

Genes annotated directly (5):
- MIR29A (microRNA 29a): involved in, IDA PMID:20041405
- MIR29B1 (microRNA 29b-1): involved in, IDA PMID:20041405
- ATF2 (activating transcription factor 2): involved in, IMP PMID:22304920
- STPG1 (sperm tail PG-rich repeat containing 1): involved in, IMP PMID:23028632; IBA
- MIR29C (microRNA 29c): involved in, IDA PMID:20041405

Further genes annotated to more specific terms (6):
RHOT1, RHOT2, BNIP3, RTL10, BLOC1S2, VDAC2
